# PMC8575930-42003 2021 2770 MOESM7 ESM.xlsx-Sheet1-Supplementary Table 6 RNAi Library Of 594 DDR And CGC Genes DDR1

Organism: Homo sapiens
Source: Enrichr library Rummagene kinases
Set type: gene sets mined from supplementary tables of open-access papers
Resource: https://rummagene.com/

Genes (608):
SLC45A3, PLK1, MTCP1, PRKCB, SMARCB1, PRDM16, FHIT, MYCLP1, GUK1, PATZ1, NIN, RAD51C, STAT5B, TOP1, NFE2L2, ACKR3, KCNJ5, MUTYH, NEIL3, MGMT, CETN2, ASXL1, MST1R, MAP2K2, H3-3A,
MPLKIP, GTF2H3, COL1A1, DNMT3A, FAS, PIERCE2, NUMA1, CD74, CBLC, PPP2R1A, POLN, RAD18, RAD9A, SSX2, RB1, U2AF1, FOXO3, SSX6P, MAF, CDKN2A, H3-5, SNX29P2, RPA3, TDG, XAB2,
TREX2, BCL9, CRTC1, SLX1B, ALKBH2, FANCC, TCF12, TRIP11, HOOK3, FLT1, SS18, IL6ST, CNBP, TCEA1, BCL3, FLCN, TBL1XR1, AFF3, NUTM2D, SRGAP3, SMO, FUBP1, FANCM, GNAS, FOXP1,
TDP2, SETMAR, RBBP8, ETV5, ZBTB16, DICER1, DDB2, DDX6, SSX2B, FNBP1, ETV4, NF1, HOXA11, OGG1, DCLRE1A, SDHC, APTX, GTF2H2C_2, NONO, RANBP17, MDC1, BCL6, RAD1, SDC4, UNG,
RHOH, RUNX1, DGKD, SRSF2, LRIG3, SMARCA4, TFE3, POT1, ACSL3, MPL, MYCN, MYB, CRTC3, MDM4, IDH2, ATRX, NUDT1, L1CAM, PRDM1, PML, GNA11, RAD17, HOXD13, WIF1, TET2,
NDRG1, HOXD11, IRF4, ZRSR2P1, MSH4, PCNA, PHOX2B, DMC1, TOPBP1, TFRC, ZNF521, PFKM, FEV, NCOA2, HERPUD1, POLQ, MMS19, ERCC5, HOXA9, PER1, ZNF384, CDH11, MNX1, TPM3, CCDC6,
ATR, PRKCA, RAD54L, FAAP24, PDGFB, AK3, CREB1, RAC1, TFG, PNKP, XRCC1, TP53BP1, RPA2, HOXC13, PTCH1, KDM6A, POLI, HMGA1, POLB, EPHB4, CHCHD7, CAMTA1, CLP1, EPHB3, KLF4,
SUFU, BRCA2, EZH2, DNM2, MYCL, ARID1A, PDPK2P, SMUG1, PARP2, NUTM2F, MSH6, GATA1, NOTCH2, POLH, STAT3, PMS2, CDX2, APEX2, CALM2, CLK2, XRCC3, BCL11A, PRCC, XPC, BRIP1,
EXO1, NCOA1, ERCC2, TNFAIP3, GNAQ, CBL, FBXW7, HMGA2, WWTR1, MAML2, ERC1, GEN1, FEN1, XRCC4, NEIL2, PAFAH1B2, SDHAF2, SH2B3, FBXO11, NSD2, JAZF1, SETBP1, GOPC, EXT1, POLK,
EIF4A2, KMT2D, ACSL6, PSIP1, MN1, TNKS, FANCD2, MAPK12, TRIM27, PANK4, PCK2, SSX4, FUS, TNFRSF14, RAD50, RAP1GDS1, UBE2V2, NKX2-1, BCL10, MSH2, MECOM, RAD23B, MAP2K1, FIP1L1, PAX8,
NT5C2, MBD4, SSX1, NUTM2B, ELK4, HSP90AB1, DUT, BAP1, HRAS, POU2AF1, SNX29, NEK7, DUSP21, NTRK1, BCL7A, PDCD1LG2, PRRX1, IDH1, TAF15, CDC73, XRCC2, EWSR1, MPG, LASP1, AMER1,
SEPTIN5, SF3B1, KAT6B, RPL22, PBRM1, SDHD, CCND1, XPA, KIF5B, MAD2L2, PDPK1, CEP43, TP53, SOX2, PPM1D, PLK3, TRAF7, HOXC11, WT1, THRAP3, POU5F1B, TENT5C, SRSF3, TRIM33, CCNB1IP1,
APEX1, PPARG, HSP90AA4P, PARP1, DCLK3, FOXO1, DDIT3, TTL, GPC3, LIG1, RECQL4, YWHAE, SSX3, LIFR, CDK2, NUTM2A, EPHA4, RPA1, SSX9P, NF2, JUN, CREBBP, SETD2, CDKL2, ERCC6,
EBF1, H2AX, PTPN11, WDCP, REL, MPP3, PRF1, ASPSCR1, MLH1, PRKAR2B, ARHGAP26, UBE2N, POLG, RECQL5, FOXL2, CKM, NOTCH1, MAPK10, BUB1B, NUTM2G, XRCC6, ITPKB, CCNE1, EZR, RAD21,
ALDH2, PRKAB1, AMHR2, ERCC1, PSTK, NME4, KHK, NSD1, PGK1, CCND2, CHIC2, CDH1, SLX4, MSI2, SMAD4, SPO11, EME2, AK2, GTF2H5, PIK3R1, GALK1, PMS1, DDX10, FANCB, ELF4,
XRCC5, FH, SBDS, EP300, FANCL, SFPQ, EME1, RNF43, MYLK, DCLK2, DLG1, UBR5, KLF6, MAP4K3, CEBPA, NBN, HUS1, IPMK, CHN1, NCOA4, KTN1, HOXA13, PRKDC, LMO1, EFNB3,
VHL, TSHR, POLE, ERCC4, DCLRE1C, TPR, RRM2B, ATRIP, TCF7L2, SSX4B, GMPS, POU5F1, UBE2B, GTF2H1, POLL, ATF1, ATP23, CNTRL, FANCE, TRPM7, ATM, PAX7, CYLD, ECT2L, SMARCE1,
COX6C, WRN, RPN1, NABP2, PHF6, CDK12, HIP1, IL2RG, UBE2A, PRP4K, CCNH, DEK, LIG3, FLI1, WNK1, ETV1, ERG, RAD52, BMPR1A, MNAT1, TDP1, CANT1, STKLD1, RECQL, POLM,
SOCS1, MUS81, ZRSR2, VTI1A, FES, MSH5, TSC2, POLD1, DAXX, FANCF, RAD51D, TAL1, CHAF1A, TNFRSF17, NTHL1, KAT6A, GALK2, RAD54B, MSH3, CCND3, SSX8P, HSP90AB3P, CREB3L1, CHKB, RABEP1,
TRIM24, ABI1, PALB2, GATA3, MAX, HELQ, UBE2NL, BCL2, CHEK1, NPM1, CDKN2B, MEN1, STK11, TNKS2, CHEK2, TSC1, RALGDS, CDK7, ARID2, AKAP9, CDK5, FANCG, NFKB2, KIAA1549, REV3L,
GTF2H2, KMT2C, LIG4, ARHGEF12, ENDOV, HNRNPA2B1, SLC34A2, NR4A3, BRCA1, MITF, PLAG1, CTNNB1, EML4, HSP90AA1, SPECC1, TCF3, NSD3, MAFB, ARNT, RIOK3, NRAS, ETV6, REV1, RAD51, RARA,
ULK1, LPP, EXOSC10, GK2, CRLF2, SUZ12, TFEB, IKZF1, ERCC8, GUCY2F, KDM5A, MLH3, RAD23A, ALKBH3, TREX1, EXT2, DCLK1, GSK3B, GTF2H4, BIRC3, PRKAA2, NUTM2E, FANCA, TSKS, MAP2K4,
CDK3, FASN, PASK, RBM15, WHR1, CBLB, OMD, RAD51B, SSX5, CIC, MRE11, EPS15, NUTM1, BRAF, FAN1, KRAS, CREB3L2, ERCC3, GAS7, DDX5, HNF1A, DDB1, DCLRE1B, TLK1, PTEN,
TERT, SSX7, PCSK7, PICALM, MED12, NHEJ1, CCNL1, NFIB, LHFPL6, CARD11, PAX3, SDHB, ZMYM2, NEIL1, AXIN1, APC, BLM, KLK1, BCOR, CLTC, SLX1A, SS18L1, MDM2, RDM1, HEY1,
WAS, ALPK2, PRKAR1A, KDM5C, TMPRSS2, PCM1, FANCI, GTF2H2C

Study: PMC8575930
